Thenar muscle atrophy
Homo sapiens, Human Phenotype Ontology gene annotations

Wasting of thenar muscles, which are located on palm of the hand at the base of the thumb.

Identifier: HP:0003393
Synonyms: Thenar atrophy
Parent terms: is a Hand muscle atrophy

Genes with this phenotype in their diseases (15):
- ITPR3 (inositol 1,4,5-trisphosphate receptor type 3): Charcot-Marie-Tooth disease, demyelinating, type 1J (OMIM:620111, 1/4)
- BSCL2 (BSCL2 lipid droplet biogenesis associated, seipin): neuronopathy, distal hereditary motor, type 5C (OMIM:619112); Distal hereditary motor neuropathy type 5 (ORPHA:139536, frequent); hereditary spastic paraplegia 17 (OMIM:270685)
- PDK3 (pyruvate dehydrogenase kinase 3): X-linked Charcot-Marie-Tooth disease type 6 (ORPHA:352675, frequent)
- COMP (cartilage oligomeric matrix protein): carpal tunnel syndrome 2 (OMIM:619161, 13/14)
- SPG11 (SPG11 vesicle trafficking associated, spatacsin): hereditary spastic paraplegia 11 (OMIM:604360)
- SLC39A13 (solute carrier family 39 member 13): SLC39A13-related spondylodysplastic Ehlers-Danlos syndrome (ORPHA:157965, frequent); Ehlers-Danlos syndrome, spondylodysplastic type, 3 (OMIM:612350)
- GARS1 (glycyl-tRNA synthetase 1): neuronopathy, distal hereditary motor, type 5A (OMIM:600794); Distal hereditary motor neuropathy type 5 (ORPHA:139536, frequent); Charcot-Marie-Tooth disease type 2D (OMIM:601472)
- PMP22 (peripheral myelin protein 22): Charcot-Marie-Tooth disease type 1E (OMIM:118300, 1/1)
- UBAP2L (ubiquitin associated protein 2 like): neurodevelopmental disorder with impaired language, behavioral abnormalities, and dysmorphic facies (OMIM:620494, 2/2)
- SLC5A6 (solute carrier family 5 member 6): peripheral motor neuropathy, childhood-onset, biotin-responsive (OMIM:619903, 4/5)
- IDUA (alpha-L-iduronidase): Hurler-Scheie syndrome (OMIM:607015, 1/1)
- REEP1 (receptor accessory protein 1): Distal hereditary motor neuropathy type 5 (ORPHA:139536, frequent); neuronopathy, distal hereditary motor, type 5B (OMIM:614751, 4/4)
- NEB (nebulin): nemaline myopathy 2 (OMIM:256030, 1/7)
- GBF1 (golgi brefeldin A resistant guanine nucleotide exchange factor 1): Charcot-Marie-Tooth Disease, axonal, type 2GG (OMIM:606483, 1/7)
- PLOD3 (procollagen-lysine,2-oxoglutarate 5-dioxygenase 3): bone fragility with contractures, arterial rupture, and deafness (OMIM:612394, 1/1)
